CTD Gene-Disease Associations
Organism: Homo sapiens
Source: Harmonizome
Disease-gene interactions from manually curated literature

Corneal Ulcer: NGF, SERPINF1
Muscular Dystrophy, Animal: DMD, PPARGC1A
MENTAL HEALTH WELLNESS 2: MHW2
Antisocial Personality Disorder: MAOA
  A personality disorder that involves a pervasive pattern of disregard for, and violation of, the rights of others that begins in childhood or early adolescence and continues into adulthood. (Human Disease Ontology, DOID_10939)
Inflammatory Bowel Disease 23: IBD23
Inflammatory Bowel Disease 16: IBD16
Hypomagnesemia 2, renal: FXYD2
Giant Axonal Neuropathy: GAN
Osteoarthritis with Mild Chondrodysplasia: COL2A1
Hypertensive Nephropathy: HNP1
Lymphedema, Hereditary, II: FOXC2
Corneal dystrophy, Fuchs' endothelial, 1: COL8A2
Chondrosarcoma, Mesenchymal: BCL2, IL1A, PDGFRA, MKI67, CD99
46,XX SEX REVERSAL 1: SRY
Niemann-Pick Diseases: SMPD1
Macular dystrophy, concentric annular: BEST1
Dermatitis, Atopic, 2: FLG
Carbon Tetrachloride Poisoning: GFER, LTF, TNF
Cardiomyopathy, Alcoholic: AGT
Keratoderma, Palmoplantar: AAGAB, SLURP1, GJB2
Saethre-Chotzen Syndrome with Eyelid Anomalies: TWIST1
Tuberculosis, Bovine: IL4
Stickler Syndrome, Type I, Nonsyndromic Ocular: COL2A1
Cardiomyopathy, Dilated, 1x: FKTN
Adrenal Cortex Diseases: POMC
Carcinoma, Lobular: STAT5A, CDH1, AGTR2, AGTR1
Atrial Standstill: GJA5
  Atrial stand still is a rare cardiac rhythm disease with a few familial and sporadic cases described to date that is characterized by a transient or permanent absence of electrical and mechanical atrial activity. Electrocardiographic findings include bradycardia, ectopic supraventricular rhythms, lack of atrial excitability and absent P waves. (Orphanet Rare Disease Ontology, Orphanet_1344)
Dystonia 15, myoclonic: DYT15
Hemorrhagic Disorders: TBXA2R, GNAS, F7, TGFB1, BMP4
Facioscapulohumeral Muscular Dystrophy 1B: FSHMD1B, SMCHD1
